Organism: Sus scrofa
Source: Gene Ontology annotations
Aspect: biological process
Evidence codes: IEA electronic annotation

Genes annotated directly: involved in, IEA (4):
AVPR1B, CD244, PTH, SNCA

Further genes annotated to more specific terms (2):
- GPER1 (G protein-coupled estrogen receptor 1)
- LHCGR (luteinizing hormone/choriogonadotropin receptor)

GO term: positive regulation of inositol phosphate biosynthetic process
Any process that increases the rate, frequency or extent of inositol phosphate biosynthesis. Inositol phosphate biosynthetic processes are the chemical reactions and pathways resulting in the formation of an inositol phosphate, 1,2,3,4,5,6-cyclohexanehexol, with one or more phosphate groups attached.
Identifier: GO:0060732
Parent terms: is a positive regulation of phosphorus metabolic process; is a regulation of inositol phosphate biosynthetic process; is a positive regulation of carbohydrate metabolic process; is a positive regulation of alcohol biosynthetic process
Regulates: positively regulates inositol phosphate biosynthetic process
Child terms with annotated genes: positive regulation of inositol trisphosphate biosynthetic process (2)
